Organism: Drosophila melanogaster
Source: Gene Ontology annotations
Aspect: biological process
Evidence codes: IMP mutant phenotype

Genes annotated directly (6):
- iav (inactive): involved in, IMP PMID:23898199
- nan (nanchung): involved in, IMP PMID:23898199
- Ets96B (Ets96B): involved in, IMP PMID:27280443
- mir-317 (mir-317 stem loop): involved in, IMP PMID:18713854
- nompC (no mechanoreceptor potential C): involved in, IMP PMID:23898199
- mir-279 (mir-279 stem loop): involved in, IMP PMID:18713854

GO term: startle response
An action or movement due to the application of a sudden unexpected stimulus.
Identifier: GO:0001964
Parent terms: is a response to external stimulus; is a neuromuscular process
